Organism: Homo sapiens
Source: miEAA, miRWalk GO mature

microRNAs (27):
- hsa-miR-320a-3p
- hsa-miR-151a-3p
- hsa-miR-200b-3p
- hsa-miR-25-3p
- hsa-miR-124-3p
- hsa-miR-100-5p
- hsa-miR-148a-3p
- hsa-miR-194-5p
- hsa-miR-101-3p
- hsa-miR-19b-3p
- hsa-miR-181a-5p
- hsa-miR-489-3p
- hsa-miR-24-3p
- hsa-miR-193b-3p
- hsa-miR-130b-3p
- hsa-miR-186-5p
- hsa-miR-130b-5p
- hsa-miR-218-5p
- hsa-miR-16-5p
- hsa-miR-26b-5p
- hsa-miR-93-5p
- hsa-miR-23a-3p
- hsa-miR-769-5p
- hsa-miR-375-3p
- hsa-let-7a-5p
- hsa-miR-93-3p
- hsa-miR-183-5p

microRNA set: GO0004726 non membrane spanning protein tyrosine phosphatase activity
